GO term: AMP-activated protein kinase activity
Species: Xenopus laevis
Database: Gene Ontology annotations
Description: Catalysis of the reaction: ATP + a protein = ADP + a phosphoprotein. This reaction requires the presence of AMP.
Identifier: GO:0004679
Synonyms: 5'-AMP-activated protein kinase activity; protein kinase A activity
Parent terms: is a protein serine/threonine kinase activity
Aspect: molecular function
Evidence codes: IEA electronic annotation

Genes annotated directly (3):
- prkaa1.L (protein kinase, AMP-activated, alpha 1 catalytic subunit L homeolog): enables, IEA
- prkaa2.L (protein kinase, AMP-activated, alpha 2 catalytic subunit L homeolog): enables, IEA
- prkaa2.S (protein kinase, AMP-activated, alpha 2 catalytic subunit S homeolog): enables, IEA
